Factor: JUND (JunD proto-oncogene, AP-1 transcription factor subunit) (part 1 of 7)
Species: Homo sapiens
Database: GTRD 20.06
Method: at least one ChIP-seq meta-cluster of the factor in the promoter, -1000 to +100 bp from the transcription start site

Bound genes (21237):
7SK A1CF A2M A2M-AS1 A2ML1 A3GALT2 AAAS AACS AADAC AADACP1 AADAT AAGAB AAK1 AAMDC AAMP AANAT AAR2 AARS1 AARS2 AARSD1 AASDH AASDHPPT AASS AATBC AATF
ABALON ABCA1 ABCA10 ABCA11P ABCA15P ABCA17P ABCA2 ABCA3 ABCA4 ABCA5 ABCA6 ABCA7 ABCA8 ABCA9 ABCB1 ABCB10 ABCB11 ABCB5 ABCB6 ABCB7 ABCB8 ABCB9 ABCC1 ABCC10 ABCC11
ABCC12 ABCC13 ABCC2 ABCC3 ABCC4 ABCC5 ABCC5-AS1 ABCD1 ABCD2 ABCD3 ABCD4 ABCE1 ABCF1 ABCF2 ABCF3 ABCG1 ABCG2 ABCG5 ABCG8 ABHD10 ABHD11 ABHD12 ABHD12B ABHD13 ABHD14A
ABHD14A-ACY1 ABHD14B ABHD15 ABHD16A ABHD17A ABHD17B ABHD17C ABHD18 ABHD2 ABHD3 ABHD4 ABHD5 ABHD6 ABHD8 ABI1 ABI2 ABI3 ABI3BP ABITRAM ABL1 ABL2 ABLIM1 ABLIM2 ABLIM3 ABR
ABRACL ABRAXAS1 ABRAXAS2 ABT1 ABTB1 ABTB2 ABTB3 AC000035.1 AC000068.2 AC000403.1 AC002064.2 AC002128.1 AC002128.2 AC002310.2 AC002310.4 AC002456.1 AC002470.1 AC002480.4 AC002511.1 AC003087.1 AC003101.2 AC003102.1 AC003685.1 AC003991.1 AC004053.1
AC004067.1 AC004147.1 AC004156.1 AC004160.1 AC004231.3 AC004233.1 AC004233.2 AC004241.3 AC004257.1 AC004461.2 AC004471.1 AC004477.2 AC004691.1 AC004702.1 AC004771.3 AC004771.4 AC004803.1 AC004817.3 AC004825.2 AC004832.4 AC004832.5 AC004839.2 AC004854.2 AC004870.4 AC004895.1
AC004908.2 AC004917.1 AC004920.1 AC004943.1 AC005096.1 AC005154.4 AC005180.2 AC005224.1 AC005225.3 AC005229.4 AC005256.1 AC005280.1 AC005288.1 AC005332.1 AC005332.4 AC005342.1 AC005342.2 AC005355.1 AC005479.1 AC005523.1 AC005537.1 AC005540.1 AC005597.1 AC005606.2 AC005614.1
AC005616.1 AC005625.1 AC005632.3 AC005695.2 AC005696.1 AC005703.1 AC005736.2 AC005759.1 AC005779.2 AC005786.2 AC005789.1 AC005828.3 AC005828.4 AC005837.4 AC005840.2 AC005908.2 AC005909.1 AC005912.2 AC005920.1 AC005920.3 AC005921.2 AC005972.1 AC005972.3 AC005999.1 AC006026.3
AC006058.3 AC006116.10 AC006116.7 AC006116.9 AC006157.1 AC006159.1 AC006159.2 AC006213.2 AC006238.1 AC006372.2 AC006449.6 AC006483.2 AC006504.7 AC006547.2 AC006557.3 AC006581.1 AC007014.1 AC007029.1 AC007114.2 AC007221.1 AC007249.1 AC007250.1 AC007349.1 AC007349.4 AC007375.3
AC007383.3 AC007403.1 AC007405.3 AC007448.3 AC007491.1 AC007493.2 AC007513.1 AC007599.2 AC007610.2 AC007637.1 AC007655.1 AC007656.2 AC007663.3 AC007686.3 AC007728.3 AC007731.3 AC007834.1 AC007849.1 AC007881.2 AC007881.3 AC007950.2 AC007991.3 AC007998.4 AC008060.2 AC008063.2
AC008080.3 AC008083.2 AC008083.3 AC008115.1 AC008147.1 AC008164.1 AC008250.2 AC008264.2 AC008280.3 AC008403.3 AC008406.3 AC008434.1 AC008438.2 AC008440.3 AC008443.4 AC008507.2 AC008522.1 AC008537.4 AC008572.1 AC008592.2 AC008608.2 AC008641.1 AC008655.2 AC008667.3 AC008667.4
AC008676.1 AC008686.1 AC008703.1 AC008734.2 AC008735.1 AC008735.2 AC008738.1 AC008738.2 AC008738.5 AC008750.5 AC008763.1 AC008764.6 AC008764.7 AC008770.3 AC008840.1 AC008875.1 AC008897.2 AC008914.1 AC008937.1 AC008957.3 AC008966.2 AC009041.1 AC009088.1 AC009088.3 AC009093.2
AC009093.4 AC009093.6 AC009097.4 AC009120.2 AC009126.1 AC009133.4 AC009134.1 AC009137.1 AC009139.2 AC009163.7 AC009269.3 AC009269.5 AC009309.1 AC009403.2 AC009486.1 AC009509.2 AC009522.1 AC009560.1 AC009570.1 AC009630.2 AC009686.1 AC009720.1 AC009779.5 AC009812.1 AC009950.1
AC009951.5 AC009961.1 AC009974.1 AC010198.1 AC010201.1 AC010205.1 AC010223.1 AC010271.2 AC010307.3 AC010319.3 AC010319.5 AC010320.4 AC010327.5 AC010329.1 AC010333.3 AC010336.1 AC010487.3 AC010504.1 AC010542.2 AC010547.2 AC010654.1 AC010735.2 AC010761.2 AC010761.5 AC010761.6
AC010834.1 AC010894.3 AC010913.1 AC010973.2 AC010976.1 AC010983.1 AC010997.3 AC010997.5 AC011005.4 AC011374.1 AC011445.2 AC011455.1 AC011466.1 AC011468.5 AC011472.3 AC011481.1 AC011495.3 AC011498.1 AC011500.3 AC011511.3 AC011518.1 AC011524.2 AC011595.1 AC011601.1 AC011731.1
AC011815.1 AC011891.2 AC012055.1 AC012065.1 AC012150.2 AC012170.3 AC012184.1 AC012213.4 AC012306.2 AC012307.1 AC012313.7 AC012313.9 AC012317.1 AC012358.3 AC012366.1 AC012368.1 AC012409.1 AC012409.4 AC012456.2 AC012462.2 AC012464.3 AC012508.1 AC012508.2 AC012615.1 AC012615.4
AC012645.4 AC012676.1 AC012676.3 AC013356.3 AC013394.1 AC013403.2 AC013451.2 AC013452.2 AC013480.1 AC013565.3 AC013652.2 AC013724.1 AC013726.1 AC013762.1 AC015631.1 AC015712.1 AC015712.7 AC015722.1 AC015726.1 AC015726.2 AC015795.1 AC015802.4 AC015802.5 AC015813.1 AC015819.2
AC015845.2 AC015849.2 AC015849.3 AC015871.4 AC015878.2 AC015912.1 AC015912.3 AC015917.2 AC015936.2 AC015967.1 AC016027.1 AC016257.1 AC016396.2 AC016405.2 AC016526.4 AC016687.2 AC016700.3 AC016717.1 AC016717.2 AC016722.3 AC016738.1 AC016773.1 AC016822.1 AC016831.1 AC016831.5
AC016866.2 AC016957.2 AC017002.1 AC017015.2 AC017048.3 AC017083.1 AC017100.1 AC017104.1 AC017104.3 AC017116.1 AC018358.1 AC018442.2 AC018521.2 AC018521.3 AC018557.2 AC018616.1 AC018653.1 AC018653.3 AC018761.1 AC018761.2 AC018766.1 AC018926.2 AC019131.1 AC019197.1 AC019254.1
AC019349.1 AC020551.1 AC020656.1 AC020656.2 AC020658.5 AC020659.2 AC020765.2 AC020891.1 AC020891.2 AC020900.1 AC020905.1 AC020910.5 AC020922.4 AC020931.1 AC020978.4 AC020978.5 AC021016.3 AC021188.1 AC021192.1 AC021491.1 AC021549.1 AC021594.2 AC021785.1 AC021979.2 AC022001.2
AC022007.1 AC022031.1 AC022034.4 AC022098.4 AC022146.2 AC022154.1 AC022182.1 AC022201.2 AC022211.3 AC022364.1 AC022400.4 AC022509.3 AC022509.4 AC022511.1 AC022613.2 AC022706.1 AC022726.1 AC022733.2 AC022784.3 AC022784.6 AC022916.1 AC023034.2 AC023051.1 AC023128.1 AC023137.1
AC023310.4 AC023509.3 AC023669.1 AC023669.2 AC023790.2 AC023794.6 AC023906.3 AC024267.6 AC024475.1 AC024575.1 AC024651.2 AC024909.1 AC025031.4 AC025048.1 AC025165.4 AC025187.1 AC025262.1 AC025271.3 AC025283.2 AC025370.1 AC025423.1 AC025437.4 AC025580.3 AC025766.1 AC025810.1
AC025887.1 AC026108.1 AC026124.2 AC026191.1 AC026202.2 AC026202.3 AC026316.2 AC026356.1 AC026401.1 AC026401.2 AC026458.2 AC026461.3 AC026471.1 AC026471.4 AC026691.1 AC026726.1 AC026765.2 AC026770.1 AC026780.1 AC026785.3 AC026803.1 AC026803.2 AC027031.1 AC027031.2 AC027045.2
AC027117.1 AC027237.4 AC027279.2 AC027288.1 AC027307.1 AC027335.1 AC027373.1 AC027601.3 AC027644.3 AC027682.4 AC027682.6 AC027801.1 AC027801.3 AC034102.3 AC034102.7 AC034195.1 AC034198.2 AC034223.1 AC036214.2 AC037450.1 AC037486.1 AC040170.1 AC040904.1 AC040914.1 AC040934.1
AC044839.2 AC044849.1 AC048341.2 AC048344.4 AC048383.1 AC051619.6 AC051619.7 AC051649.1 AC053503.5 AC055716.3 AC058791.1 AC062015.1 AC063919.1 AC063962.1 AC063976.1 AC064801.1 AC064805.1 AC064807.3 AC064836.2 AC064836.3 AC067750.1 AC067817.1 AC067817.2 AC067930.1 AC067969.2
AC068205.1 AC068205.2 AC068234.3 AC068385.1 AC068389.2 AC068418.1 AC068473.5 AC068580.1 AC068672.1 AC068675.1 AC068724.1 AC068790.2 AC068790.3 AC068790.6 AC068831.6 AC068880.3 AC068898.1 AC068898.2 AC068985.1 AC068987.1 AC068987.2 AC069079.1 AC069185.1 AC069209.1 AC069213.1
AC069234.4 AC072062.1 AC073046.1 AC073050.1 AC073263.2 AC073283.2 AC073314.1 AC073333.1 AC073343.2 AC073389.1 AC073508.3 AC073530.1 AC073539.1 AC073641.1 AC073657.1 AC073842.1 AC073842.2 AC073864.1 AC073896.4 AC073957.1 AC074029.3 AC074031.1 AC074032.1 AC074044.1 AC074050.2
AC074194.1 AC074212.1 AC074237.1 AC074286.1 AC074327.1 AC078777.1 AC078802.1 AC078846.1 AC078850.2 AC078880.1 AC078880.4 AC078906.1 AC078909.1 AC078929.1 AC078962.1 AC078962.3 AC079075.1 AC079171.1 AC079210.1 AC079305.1 AC079305.3 AC079313.2 AC079328.2 AC079384.1 AC079447.1
AC079598.1 AC079684.1 AC079760.1 AC079790.1 AC079801.1 AC079834.2 AC079906.1 AC079949.1 AC079949.2 AC080013.3 AC080013.5 AC080129.1 AC080188.1 AC083801.2 AC083806.3 AC083843.2 AC083880.1 AC083900.1 AC084018.1 AC084018.2 AC084082.1 AC084125.1 AC084125.4 AC084346.1 AC084357.2
AC084365.1 AC084398.2 AC084809.1 AC084864.1 AC084871.1 AC087190.1 AC087190.2 AC087239.1 AC087289.2 AC087289.5 AC087388.1 AC087392.5 AC087393.2 AC087501.1 AC087521.3 AC087565.1 AC087623.3 AC087749.2 AC087752.3 AC090044.1 AC090109.1 AC090115.1 AC090155.1 AC090193.1 AC090229.1
AC090236.2 AC090260.1 AC090340.1 AC090360.1 AC090409.1 AC090527.3 AC090559.2 AC090572.3 AC090587.2 AC090589.2 AC090607.5 AC090692.1 AC090772.1 AC090791.1 AC090826.2 AC090844.2 AC090912.1 AC090948.2 AC091045.1 AC091053.1 AC091151.1 AC091173.1 AC091180.5 AC091185.1 AC091212.1
AC091271.1 AC091564.6 AC091729.2 AC091736.1 AC091820.2 AC091962.1 AC091965.1 AC091979.2 AC092067.1 AC092069.1 AC092112.1 AC092117.1 AC092119.3 AC092120.1 AC092138.1 AC092140.1 AC092142.2 AC092143.2 AC092155.1 AC092159.3 AC092171.4 AC092265.1 AC092295.1 AC092336.1 AC092337.1
AC092354.1 AC092431.1 AC092435.1 AC092468.1 AC092567.1 AC092653.1 AC092675.1 AC092687.2 AC092720.1 AC092757.2 AC092807.1 AC092807.3 AC092868.2 AC092941.2 AC092944.1 AC092953.2 AC093010.2 AC093152.1 AC093249.2 AC093382.1 AC093424.1 AC093484.4 AC093503.1 AC093512.1 AC093534.2
AC093591.2 AC093620.1 AC093702.1 AC093725.2 AC093732.1 AC093732.2 AC093843.1 AC093865.1 AC093904.1 AC093916.1 AC095057.2 AC096588.1 AC096631.1 AC096649.1 AC096736.2 AC096745.2 AC096920.1 AC096992.2 AC097372.1 AC097461.1 AC097641.2 AC097724.1 AC098614.1 AC098868.1 AC098934.4
AC099314.1 AC099329.1 AC099343.2 AC099482.1 AC099508.1 AC099509.2 AC099518.6 AC099524.1 AC099541.1 AC099554.1 AC099681.2 AC099681.3 AC100778.1 AC100778.3 AC100781.1 AC100788.1 AC100791.1 AC100793.2 AC100830.2 AC100835.1 AC100861.2 AC100871.2 AC102797.1 AC103591.3 AC103724.3
AC103740.2 AC103794.1 AC103808.2 AC103876.1 AC103952.1 AC103987.2 AC104063.1 AC104123.1 AC104187.1 AC104211.3 AC104389.2 AC104389.5 AC104461.1 AC104472.1 AC104506.1 AC104532.2 AC104534.1 AC104564.2 AC104623.1 AC104653.2 AC104662.2 AC104667.1 AC104695.4 AC104777.1 AC104823.1
AC104836.1 AC104961.1 AC104982.2 AC104985.2 AC105020.6 AC105094.2 AC105105.1 AC105137.2 AC105177.1 AC105206.1 AC105935.1 AC106028.2 AC106028.5 AC106037.3 AC106732.1 AC106739.1 AC106789.1 AC106791.2 AC106874.1 AC106892.1 AC107072.1 AC107074.1 AC107294.1 AC107884.2 AC107909.2
AC108025.1 AC108058.1 AC108067.1 AC108134.2 AC108134.3 AC108142.1 AC108449.3 AC108463.2 AC108463.3 AC108488.1 AC108488.2 AC108673.3 AC108681.1 AC108751.4 AC108752.1 AC109347.2 AC109460.4 AC109597.2 AC110285.5 AC110285.6 AC110769.2 AC111149.2 AC111170.1 AC111182.1 AC111198.1
AC112219.2 AC112220.2 AC112236.2 AC112907.3 AC113167.1 AC113189.3 AC113192.3 AC113331.1 AC113418.1 AC114271.1 AC114401.1 AC114488.3 AC114489.1 AC114730.1 AC114760.2 AC114803.1 AC114956.1 AC114956.3 AC115102.1 AC115618.1 AC115622.1 AC116021.1 AC116025.2 AC116036.2 AC116348.1
AC116351.2 AC117383.1 AC117386.2 AC117394.2 AC117462.1 AC118553.1 AC118658.1 AC118754.2 AC118755.1 AC118755.2 AC119427.1 AC119677.1 AC120024.1 AC120498.9 AC121338.1 AC121338.2 AC121757.1 AC121761.2 AC123595.1 AC123595.2 AC124045.1 AC124067.2 AC124067.4 AC124276.1 AC124861.1
AC124944.1 AC125257.2 AC125494.1 AC125494.2 AC125603.3 AC125611.3 AC125613.1 AC126177.8 AC126178.1 AC126696.1 AC126763.1 AC127002.2 AC127024.2 AC127024.3 AC127024.4 AC127521.1 AC127522.1 AC127537.1 AC128687.2 AC128709.1 AC128709.3 AC129492.2 AC129807.1 AC130343.2 AC130371.1
AC131159.1 AC131235.3 AC131254.2 AC132219.1 AC132807.1 AC132872.1 AC132872.2 AC133550.3 AC133552.5 AC133919.2 AC134043.2 AC134312.6 AC134349.1 AC134682.1 AC134772.1 AC135048.3 AC135050.4 AC135050.5 AC135166.1 AC135178.4 AC135279.4 AC136443.3 AC136475.5 AC136475.7 AC137579.1
AC137590.2 AC137630.2 AC137630.3 AC137834.2 AC137894.1 AC137936.1 AC138057.1 AC138058.1 AC138207.1 AC138207.4 AC138466.1 AC138932.5 AC139149.1 AC139493.2 AC139530.1 AC139887.1 AC139887.4 AC140118.1 AC142472.1 AC144450.1 AC144836.1 AC145124.1 AC145207.2 AC145207.7 AC145285.3
AC145285.6 AC211476.2 AC231533.1 AC233280.1 AC233992.1 AC233992.3 AC239800.2 AC239868.3 AC242426.2 AC242426.3 AC242988.1 AC243547.2 AC243571.2 AC243585.1 AC243585.2 AC243960.1 AC243965.2 AC244250.1 AC244453.2 AC244517.11 AC245014.1 AC245014.3 AC245041.2 AC245052.1 AC245140.2
AC245884.8 AC246785.3 AC254629.1 AC254633.1 ACAA1 ACAA2 ACACA ACACB ACAD10 ACAD11 ACAD8 ACAD9 ACADM ACADS ACADSB ACADVL ACAP1 ACAP2 ACAP3 ACAT1 ACAT2 ACBD3 ACBD4 ACBD5 ACBD7
ACCS ACCSL ACD ACE ACE2 ACE2-DT ACER2 ACER3 ACHE ACIN1 ACKR2 ACKR3 ACKR5 ACLY ACMSD ACO1 ACO2 ACOT1 ACOT11 ACOT12 ACOT13 ACOT2 ACOT7 ACOT8 ACOT9
ACOX1 ACOX2 ACOX3 ACOXL ACOXL-AS1 ACP1 ACP2 ACP3 ACP5 ACP6 ACRBP ACSBG2 ACSF2 ACSF3 ACSL1 ACSL3 ACSL5 ACSL6 ACSM1 ACSM3 ACSM5 ACSS1 ACSS2 ACSS3 ACTB
ACTBL2 ACTC1 ACTG1 ACTG1P25 ACTL6A ACTL6B ACTL7A ACTMAP ACTN1 ACTN1-DT ACTN2 ACTN3 ACTN4 ACTR10 ACTR1A ACTR1B ACTR2 ACTR3 ACTR3B ACTR3C ACTR5 ACTR6 ACTR8 ACTRT3 ACVR1
ACVR1C ACVR2A ACVR2B ACVR2B-AS1 ACVRL1 ACY1 ACY3 ACYP1 ACYP2 AD000671.3 ADA ADAM10 ADAM11 ADAM15 ADAM17 ADAM19 ADAM22 ADAM28 ADAM32 ADAM9 ADAMTS1 ADAMTS10 ADAMTS12 ADAMTS17 ADAMTS18
ADAMTS3 ADAMTS6 ADAMTS7 ADAMTS7P4 ADAMTS9-AS2 ADAMTSL1 ADAMTSL3 ADAMTSL5 ADAP1 ADAP2 ADAR ADARB1 ADAT1 ADAT2 ADAT3 ADCK1 ADCK5 ADCY10 ADCY10P1 ADCY3 ADCY4 ADCY5 ADCY6 ADCY6-DT ADCY7
ADCY8 ADCY9 ADD1 ADD2 ADD3 ADD3-AS1 ADGB ADGB-DT ADGRA1 ADGRA2 ADGRA3 ADGRB2 ADGRB3 ADGRD1 ADGRE2 ADGRE3 ADGRE5 ADGRF1 ADGRF3 ADGRF4 ADGRF5 ADGRG1 ADGRG3 ADGRG6 ADGRG7
ADGRL1 ADGRL1-AS1 ADGRL2 ADGRL3 ADGRL4 ADGRV1 ADH1B ADH4 ADH5 ADH6 ADHFE1 ADIPOR1 ADIPOR2 ADISSP ADK ADM ADNP ADNP2 ADO ADORA1 ADORA2A-AS1 ADORA2B ADPGK ADPGK-AS1 ADPRH
ADPRHL1 ADPRM ADPRS ADRA1A ADRA1B ADRA1D ADRA2B ADRB1 ADRM1 ADSL ADSS1 ADSS2 ADTRP AEBP2 AEN AF064860.1 AF106564.1 AF107885.2 AF111167.1 AF111169.2 AF121898.1 AF124730.1 AF129075.2 AF129408.1 AF213884.3
AF230666.1 AF241728.1 AF279873.3 AFAP1 AFAP1L2 AFDN AFF1 AFF2 AFF4 AFF4-DT AFG1L AFG2A AFG2B AFG3L1P AFG3L2 AFMID AFP AFTPH AGA AGAP1 AGAP1-IT1 AGAP11 AGAP2 AGAP2-AS1 AGAP3
AGBL2 AGBL3 AGBL5 AGBL5-AS1 AGFG1 AGFG2 AGGF1 AGK AGK-DT AGL AGMAT AGMO AGO1 AGO2 AGO3 AGO4 AGPAT1 AGPAT2 AGPAT3 AGPAT4 AGPAT4-IT1 AGPAT5 AGPS AGPS-DT AGR2
AGRN AGT AGTPBP1 AGTR1 AGTRAP AGXT AGXT2 AHCTF1 AHCY AHCYL1 AHCYL2 AHDC1 AHI1 AHI1-DT AHNAK AHNAK2 AHR AHRR AHSA1 AHSA2P AHSG AIDA AIFM1 AIFM2 AIFM3
AIG1 AIM2 AIMP1 AIMP2 AIP AIPL1 AIRIM AJ003147.1 AJ009632.1 AJ009632.2 AJ011931.1 AJ239318.1 AJ239322.2 AJAP1 AJUBA AK1 AK2 AK3 AK4 AK5 AK6 AK7 AK9 AKAIN1 AKAP1
AKAP1-DT AKAP10 AKAP11 AKAP12 AKAP13 AKAP17A AKAP19 AKAP2 AKAP3 AKAP5 AKAP6 AKAP7 AKAP8 AKAP8L AKAP9 AKIP1 AKIRIN1 AKIRIN2 AKNA AKNAD1 AKR1A1 AKR1B1 AKR1B10 AKR1B10P2 AKR1B15
AKR1C1 AKR1C2 AKR1C3 AKR1C4 AKR1C8 AKR1D1 AKR1E2 AKR7A2 AKT1S1 AKT2 AKT3 AKTIP AL008635.1 AL008718.2 AL008723.1 AL008729.2 AL009181.1 AL020996.1 AL020996.3 AL020997.2 AL021026.1 AL021408.1 AL021578.1 AL021878.2 AL022157.1
AL022313.2 AL022315.1 AL022724.2 AL023803.3 AL023806.1 AL023881.1 AL031123.2 AL031281.2 AL031428.1 AL031432.3 AL031595.2 AL031665.2 AL031666.3 AL031668.1 AL031848.2 AL033381.1 AL033381.2 AL033384.1 AL033504.1 AL033528.2 AL034349.1 AL034428.1 AL034548.1 AL035045.1 AL035420.3
AL035427.1 AL035658.1 AL035691.1 AL049536.1 AL049597.2 AL049651.2 AL049775.2 AL049775.3 AL049780.2 AL049796.1 AL049829.2 AL050320.1 AL050343.2 AL050403.2 AL078645.1 AL080248.1 AL080276.2 AL080317.1 AL109614.1 AL109811.4 AL109933.1 AL109945.1 AL109976.1 AL110292.1 AL110505.1
AL117332.1 AL117335.1 AL117339.4 AL118505.1 AL118558.3 AL121578.3 AL121612.1 AL121759.2 AL121761.1 AL121790.2 AL121845.4 AL121890.4 AL121890.5 AL121892.1 AL121906.1 AL121944.1 AL121970.1 AL121985.1 AL122008.1 AL122034.1 AL122125.1 AL132711.1 AL132712.1 AL132801.1 AL132857.1
AL133247.1 AL133268.3 AL133299.1 AL133304.1 AL133304.3 AL133343.1 AL133346.1 AL133396.2 AL133410.1 AL133419.1 AL133467.2 AL133481.1 AL133551.1 AL135818.2 AL135905.1 AL136115.1 AL136172.1 AL136295.2 AL136298.1 AL136301.1 AL136309.4 AL136376.1 AL136439.1 AL136460.1 AL136531.1
AL136982.7 AL137027.1 AL137071.1 AL137078.2 AL137224.1 AL137784.2 AL137798.1 AL137802.2 AL137856.1 AL138690.1 AL138760.1 AL138762.1 AL138767.1 AL138831.1 AL138831.2 AL138963.1 AL138995.1 AL139035.1 AL139099.1 AL139099.4 AL139118.1 AL139120.1 AL139123.1 AL139124.1 AL139142.1
AL139246.4 AL139246.5 AL139280.1 AL139286.2 AL139288.1 AL139383.1 AL139384.2 AL139412.1 AL139420.2 AL139424.1 AL157392.3 AL157392.5 AL157400.1 AL157400.3 AL157400.5 AL157413.1 AL157688.1 AL157762.1 AL157813.1 AL157888.1 AL157904.1 AL158071.5 AL158151.3 AL158151.4 AL158152.2
AL158207.2 AL158211.3 AL158817.1 AL158835.2 AL158847.1 AL159972.1 AL160004.1 AL160006.1 AL160035.1 AL160286.2 AL160291.1 AL160313.1 AL160408.2 AL160408.4 AL160411.1 AL161421.1 AL161638.1 AL161638.2 AL161640.1 AL161668.1 AL161668.4 AL161725.2 AL161729.1 AL161756.1 AL161757.2
AL161772.1 AL161891.1 AL161909.2 AL161937.1 AL161938.1 AL162151.1 AL162171.1 AL162231.2 AL162258.2 AL162311.3 AL162386.2 AL162497.1 AL162591.2 AL162595.2 AL162632.3 AL162724.1 AL162726.1 AL163953.1 AL352984.1 AL353604.1 AL353622.2 AL353651.1 AL353681.1 AL353708.1 AL353708.3
AL353732.1 AL353740.1 AL353771.1 AL353801.3 AL353803.4 AL354707.1 AL354861.3 AL354892.1 AL354892.2 AL354919.2 AL355001.2 AL355075.1 AL355075.4 AL355076.2 AL355112.1 AL355297.2 AL355297.3 AL355303.1 AL355472.2 AL355472.3 AL355482.1 AL355490.2 AL355581.1 AL355870.1 AL355990.2
AL356019.1 AL356108.1 AL356309.1 AL356310.1 AL356361.2 AL356414.1 AL356441.1 AL356488.2 AL356489.1 AL356652.1 AL356859.1 AL357033.3 AL357140.2 AL357314.1 AL357500.1 AL357514.1 AL357833.1 AL358393.1 AL358472.4 AL358613.2 AL358790.1 AL358933.1 AL358937.1 AL359081.1 AL359182.1
AL359232.1 AL359258.2 AL359317.1 AL359397.1 AL359636.1 AL359706.1 AL359710.1 AL359711.2 AL359878.1 AL359880.1 AL359881.2 AL359915.1 AL359979.1 AL360012.1 AL360157.1 AL360182.2 AL360268.1 AL365205.4 AL365273.1 AL365295.1 AL365356.4 AL365436.2 AL390066.1 AL390294.1 AL390760.1
AL390774.2 AL390816.2 AL390860.1 AL391069.3 AL391095.3 AL391262.1 AL391422.3 AL391834.2 AL392046.1 AL392172.1 AL442067.1 AL442128.2 AL442163.1 AL445237.1 AL445248.1 AL445288.1 AL445423.1 AL445490.1 AL445685.1 AL449266.1 AL450263.1 AL450267.1 AL450306.1 AL450344.2 AL450344.3
AL450468.2 AL450992.1 AL451042.1 AL451069.2 AL451085.1 AL451137.2 AL499627.1 AL512288.1 AL512488.1 AL512598.1 AL512604.3 AL512625.2 AL512770.1 AL512791.1 AL513122.2 AL513165.1 AL513211.1 AL513314.1 AL513314.2 AL513320.1 AL513321.2 AL513412.1 AL583722.1 AL583722.2 AL583803.1
AL589642.2 AL589843.1 AL589990.1 AL590068.1 AL590133.1 AL590385.1 AL590408.1 AL590666.1 AL590666.3 AL590705.1 AL590714.1 AL590787.1 AL590822.1 AL591030.1 AL591222.1 AL591503.1 AL591623.1 AL592071.1 AL592146.1 AL592164.1 AL592211.1 AL592295.4 AL592430.1 AL592430.2 AL592431.2
AL596094.1 AL603832.1 AL603840.1 AL606468.1 AL606970.1 AL627171.1 AL645465.1 AL645608.2 AL645608.8 AL645924.1 AL645939.4 AL645941.1 AL662844.4 AL662884.1 AL663074.1 AL669970.2 AL672277.1 AL683813.1 AL683887.1 AL691403.2 AL691432.2 AL691482.3 AL691515.1 AL731566.3 AL731577.2
AL732292.2 AL732314.6 AL807740.1 AL807752.5 AL807757.2 AL928921.1 ALAD ALAS1 ALB ALCAM ALDH18A1 ALDH1A1 ALDH1A2 ALDH1A3 ALDH1A3-AS1 ALDH1B1 ALDH1L1 ALDH1L2 ALDH2 ALDH3A1 ALDH3A2 ALDH3B1 ALDH4A1 ALDH5A1 ALDH6A1
ALDH7A1 ALDH9A1 ALDOA ALDOB ALDOC ALG1 ALG10 ALG10B ALG11 ALG12 ALG13 ALG14 ALG1L1P ALG1L2 ALG1L9P ALG2 ALG3 ALG5 ALG6 ALG8 ALG9 ALK ALKBH1 ALKBH2 ALKBH3
ALKBH3-AS1 ALKBH4 ALKBH5 ALKBH6 ALKBH7 ALKBH8 ALMS1 ALOX12 ALOX12B ALOX5AP ALOXE3 ALPK1 ALPK2 ALPK3 ALPL ALS2 ALX3 ALX4 ALYREF AMACR AMANZI AMBP AMBRA1 AMD1 AMDHD1
AMDHD2 AMER1 AMER3 AMFR AMH AMIGO2 AMIGO3 AMMECR1 AMMECR1L AMN1 AMN1-AS1 AMOTL1 AMOTL2 AMPD2 AMPD3 AMT AMZ1 AMZ2 AMZ2P1 ANAPC1 ANAPC10 ANAPC11 ANAPC13 ANAPC15 ANAPC16
ANAPC2 ANAPC4 ANAPC5 ANAPC7 ANG ANGEL1 ANGEL2 ANGPT2 ANGPTL1 ANGPTL2 ANGPTL3 ANGPTL4 ANGPTL6 ANGPTL8 ANK1 ANK2 ANK3 ANKAR ANKDD1B ANKEF1 ANKFN1 ANKFY1 ANKH ANKHD1 ANKHD1-DT
ANKHD1-EIF4EBP3 ANKIB1 ANKLE2 ANKMY1 ANKMY2 ANKRA2 ANKRD1 ANKRD10 ANKRD11 ANKRD11-AS2 ANKRD12 ANKRD13A ANKRD13B ANKRD13C ANKRD13C-DT ANKRD13D ANKRD16 ANKRD17 ANKRD17-DT ANKRD18B ANKRD19P ANKRD2 ANKRD20A11P ANKRD20A5P ANKRD22
ANKRD23 ANKRD24 ANKRD27 ANKRD28 ANKRD29 ANKRD31 ANKRD33B ANKRD33BP1 ANKRD34A ANKRD34B ANKRD34C-AS1 ANKRD35 ANKRD36 ANKRD36B ANKRD36C ANKRD37 ANKRD39 ANKRD40 ANKRD42 ANKRD42-DT ANKRD44 ANKRD46 ANKRD49P2 ANKRD50 ANKRD52
ANKRD53 ANKRD54 ANKRD55 ANKRD55-AS1 ANKRD6 ANKRD62 ANKRD63 ANKRD7 ANKS1A ANKS1B ANKS3 ANKS4B ANKS6 ANKUB1 ANKZF1 ANLN ANO10 ANO2 ANO3 ANO4 ANO6 ANO7 ANO8 ANP32A ANP32AP1
ANP32B ANP32E ANPEP ANTKMT ANTXR1 ANTXR2 ANTXRL ANXA1 ANXA10 ANXA11 ANXA2 ANXA2R ANXA3 ANXA4 ANXA5 ANXA6 ANXA7 ANXA9 AOAH AOC1 AOC2 AOC4P AOPEP AOX1 AP000347.2
AP000350.5 AP000424.2 AP000431.2 AP000474.1 AP000547.3 AP000640.1 AP000692.2 AP000757.2 AP000769.2 AP000777.2 AP000781.1 AP000786.1 AP000864.1 AP000879.2 AP000892.1 AP000894.4 AP000911.1 AP000936.1 AP000944.1 AP000997.3 AP001007.3 AP001011.1 AP001021.2 AP001046.1 AP001062.2
AP001099.1 AP001107.3 AP001107.5 AP001160.2 AP001160.3 AP001178.1 AP001178.3 AP001180.2 AP001208.1 AP001267.1 AP001267.2 AP001267.4 AP001318.1 AP001330.4 AP001363.2 AP001412.1 AP001432.1 AP001437.1 AP001596.1 AP001619.1 AP001652.1 AP001972.4 AP001978.1 AP002008.1 AP002433.1
AP002478.2 AP002761.4 AP002856.2 AP003027.1 AP003031.1 AP003059.2 AP003064.1 AP003064.2 AP003068.1 AP003123.1 AP003181.1 AP003306.1 AP003306.2 AP003392.4 AP003419.2 AP003419.3 AP003469.3 AP003472.2 AP003555.1 AP003717.1 AP003774.1 AP004609.1 AP004609.3 AP005131.2 AP005131.6
AP005137.2 AP005210.1 AP005264.1 AP005264.4 AP005329.3 AP005357.1 AP005482.2 AP006287.2 AP006621.1 AP006621.4 AP006623.1 AP006748.1 AP1AR AP1B1 AP1G1 AP1G2 AP1G2-AS1 AP1M1 AP1M2 AP1S1 AP1S2 AP1S3 AP2A1 AP2A2 AP2B1
AP2M1 AP2S1 AP3B1 AP3B2 AP3D1 AP3M1 AP3M2 AP3S1 AP3S2 AP4B1 AP4E1 AP4M1 AP4S1 AP5B1 AP5M1 AP5S1 AP5Z1 APAF1 APBA1 APBA2 APBA3 APBB1 APBB1IP APBB2 APBB3
APC APC2 APCDD1L APCDD1L-DT APCS APEH APELA APEX1 APEX2 APH1A APH1B API5 APIP APLF APLP1 APLP2 APMAP APOA1 APOA2 APOA5 APOB APOBEC1 APOBEC3B APOBEC3C APOBEC3D
APOC1 APOC2 APOC3 APOC4 APOE APOF APOH APOL1 APOL2 APOL3 APOL6 APOLD1 APOLTP APOM APOO APOOL APP APP-DT APPBP2 APPL1 APPL2 APRT APTR APTX AQP1
AQP10 AQP11 AQP12A AQP3 AQP5 AQP5-AS1 AQP6 AQP7 AQP8 AQP9 AQR AR ARAF ARAP1 ARAP1-AS2 ARAP2 ARAP2-AS1 ARAP3 ARB2A ARC ARCN1 AREG AREL1 ARF1 ARF3
ARF4 ARF5 ARF6 ARFGAP1 ARFGAP2 ARFGAP3 ARFGEF1-DT ARFGEF2 ARFGEF3 ARFIP1 ARFIP2 ARFRP1 ARG2 ARGLU1 ARHGAP1 ARHGAP10 ARHGAP11A ARHGAP11B-DT ARHGAP12 ARHGAP15 ARHGAP17 ARHGAP18 ARHGAP19 ARHGAP19-SLIT1 ARHGAP21
ARHGAP22 ARHGAP23 ARHGAP24 ARHGAP25 ARHGAP26 ARHGAP27 ARHGAP28 ARHGAP29 ARHGAP29-AS1 ARHGAP31 ARHGAP31-AS1 ARHGAP32 ARHGAP35 ARHGAP4 ARHGAP40 ARHGAP42-AS1 ARHGAP44 ARHGAP45 ARHGAP5 ARHGAP9 ARHGDIA ARHGDIB ARHGEF1 ARHGEF10 ARHGEF10L
ARHGEF11 ARHGEF12 ARHGEF15 ARHGEF16 ARHGEF17 ARHGEF17-AS1 ARHGEF19 ARHGEF19-AS1 ARHGEF2 ARHGEF2-AS1 ARHGEF2-AS2 ARHGEF26-AS1 ARHGEF28 ARHGEF3 ARHGEF37 ARHGEF38 ARHGEF38-IT1 ARHGEF39 ARHGEF40 ARHGEF6 ARHGEF7 ARHGEF9 ARID1A ARID1B ARID2
ARID3A ARID3B ARID4A ARID4B ARID5B ARIH1 ARIH2 ARK2C ARK2N ARL1 ARL11 ARL13B ARL14 ARL14EP ARL14EPL ARL14EPP1 ARL15 ARL16 ARL17B ARL2 ARL2-SNX15 ARL2BP ARL3 ARL4A ARL4D
ARL5A ARL5B ARL6 ARL6IP1 ARL6IP4 ARL6IP5 ARL6IP6 ARL8A ARL8B ARLN ARMC1 ARMC10 ARMC12 ARMC2 ARMC3 ARMC5 ARMC6 ARMC7 ARMC8 ARMC9 ARMCX3 ARMCX4 ARMCX5 ARMCX5-GPRASP2 ARMCX6
ARMH1 ARMH3 ARMH4 ARNT ARNT2 ARPC1A ARPC1B ARPC2 ARPC3 ARPC4 ARPC4-TTLL3 ARPC5 ARPC5L ARPIN ARPIN-AP3S2 ARPP19 ARPP21 ARPP21-AS1 ARRB1 ARRB2 ARRDC1 ARRDC1-AS1 ARRDC2 ARRDC3 ARRDC3-AS1
ARRDC4 ARRDC5 ARSA ARSB ARSD ARSF ARSG ARSK ARSL ART5 ARTN ARV1 ARVCF ARX AS3MT ASAH1 ASAH2B ASAP1 ASAP2 ASAP3 ASB1 ASB13 ASB15 ASB15-AS1 ASB16
ASB16-AS1 ASB5 ASB6 ASB7 ASB8 ASB9 ASCC1 ASCC2 ASCC3 ASF1A ASF1B ASGR1 ASGR2 ASH1L ASH2L ASIC1 ASIC2 ASIC3 ASIC4 ASIP ASL ASNS ASNSD1 ASPH ASPHD1
ASPHD2 ASPSCR1 ASRGL1 ASS1 ASS1P11 ASS1P12 ASS1P13 ASS1P14 ASS1P5 ASS1P7 ASS1P9 ASTE1 ASTN2 ASXL1 ASXL2 ATAD1 ATAD2 ATAD2B ATAD3A ATAD3B ATAD5 ATAT1 ATE1 ATF1 ATF2
ATF3 ATF4 ATF5 ATF6 ATF6-DT ATF6B ATF7 ATF7-NPFF ATF7IP ATF7IP2 ATG10 ATG101 ATG12 ATG13 ATG14 ATG16L1 ATG16L2 ATG2A ATG3 ATG4A ATG4B ATG4C ATG4D ATG5 ATG7
ATG9A ATG9B ATIC ATL1 ATL2 ATL3 ATM ATMIN ATN1 ATOH1 ATOH8 ATOSA ATOSB ATOX1 ATP10A ATP10B ATP10D ATP11A ATP11B ATP11C ATP13A1 ATP13A2 ATP13A3 ATP13A4 ATP1A1
ATP1A1-AS1 ATP1B1 ATP1B3 ATP23 ATP2A1 ATP2A1-AS1 ATP2A2 ATP2A3 ATP2B1 ATP2B1-AS1 ATP2B2 ATP2B3 ATP2B4 ATP2C1 ATP2C2 ATP5F1A ATP5F1B ATP5F1C ATP5F1D ATP5F1E ATP5IF1 ATP5MC1 ATP5MC2 ATP5MC3 ATP5ME
ATP5MF ATP5MF-PTCD1 ATP5MFP1 ATP5MG ATP5MJ ATP5MK ATP5PB ATP5PD ATP5PF ATP5PO ATP6AP2 ATP6V0A1 ATP6V0A2 ATP6V0A4 ATP6V0B ATP6V0C ATP6V0CP3 ATP6V0D1 ATP6V0D1-DT ATP6V0D2 ATP6V0E1 ATP6V0E2 ATP6V0E2-AS1 ATP6V1A ATP6V1B1-AS1
ATP6V1B2 ATP6V1C1 ATP6V1D ATP6V1E1 ATP6V1E2 ATP6V1F ATP6V1FP1 ATP6V1G1 ATP6V1G2 ATP6V1G2-DDX39B ATP6V1H ATP7A ATP7B ATP8A1 ATP8B1 ATP8B1-AS1 ATP8B2 ATP8B3 ATP8B4 ATP8B4-AS1 ATP9A ATP9B ATPAF1 ATPAF2 ATPSCKMT
ATR ATRAID ATRN ATRX ATXN1 ATXN10 ATXN1L ATXN2 ATXN2-AS ATXN2L ATXN3 ATXN7L1 ATXN7L2 ATXN7L3 ATXN7L3B AUH AUNIP AUP1 AURKA AURKAIP1 AURKB AUTS2 AVEN AVIL AVL9
AVPI1 AVPR2 AXDND1 AXIN1 AXIN2 AXL AZGP1 AZGP1P2 AZI2 AZIN1 AZIN2 B2M B3GALNT2 B3GALT1 B3GALT4 B3GALT5 B3GALT6 B3GALT9 B3GAT3 B3GLCT B3GNT2 B3GNT4 B3GNT5 B3GNT6 B4GALNT1
B4GALT1 B4GALT2 B4GALT3 B4GALT4 B4GALT5 B4GALT6 B4GALT7 B4GAT1 B4GAT1-DT B9D1 B9D2 BAALC BABAM1 BABAM2 BACC1 BACE1 BACE2 BACH2 BAD BAG1 BAG2 BAG3 BAG4 BAG5 BAG6
BAHCC1 BAIAP2 BAIAP2-DT BAIAP2L1 BAIAP3 BAK1 BAMBI BANF1 BANK1 BANP BAP1 BARD1 BARHL1 BARX1 BARX1-DT BARX2 BASP1 BASP1-AS1 BATF BATF2 BATF3 BAX BAZ1A BAZ1A-AS1 BAZ1B
BAZ2A BAZ2B BAZ2B-AS1 BBC3 BBIP1 BBLN BBOF1 BBOX1 BBOX1-AS1 BBS1 BBS10 BBS12 BBS2 BBS4 BBS5 BBS7 BBS7-DT BBS9 BBX BCAM BCAN-AS2 BCAP29 BCAP31 BCAR1 BCAR3
BCAS2 BCAS3 BCAS4 BCAT1 BCAT2 BCCIP BCDIN3D BCDIN3D-AS1 BCKDHA BCKDHB BCKDK BCL10 BCL11A BCL11B BCL2 BCL2A1 BCL2L1 BCL2L11 BCL2L12 BCL2L13 BCL2L14 BCL2L15 BCL2L2 BCL2L2-PABPN1 BCL3
BCL6 BCL6B BCL7A BCL7B BCL7C BCL9 BCL9L BCLAF1 BCO1 BCO2 BCOR BCORL1 BCR BCRP2 BCRP8 BCS1L BCYRN1 BDH1 BDH2 BDKRB1 BDKRB2 BDNF BDNF-AS BDP1 BEAN1
BECN1 BEGAIN BEND3 BEND6 BEST1 BEST3 BET1 BET1L BEX1 BEX2 BEX3 BEX4 BFAR BFSP1 BFSP2 BFSP2-AS1 BGLAP BHLHA15 BHLHA9 BHLHE22-AS1 BHLHE40 BHLHE40-AS1 BHLHE41 BHMT2 BICD1
